# autosomal dominant intellectual developmental disorder 76

Organism: Homo sapiens
Source: Alliance of Genome Resources disease annotations
Evidence codes: IAGP association of genotype and phenotype

An autosomal dominant intellectual developmental disorder that is characterized by developmental delay, mildly to severely impaired intellectual development with speech and language deficits, and autism and that has material basis in heterozygous mutation in the MARK2 gene on chromosome 11q13.

Associated genes (1):
- MARK2 (microtubule affinity regulating kinase 2): implicated, IAGP

Identifier: DOID:0081468
Synonyms: INTELLECTUAL DEVELOPMENTAL DISORDER, AUTOSOMAL DOMINANT 76; obsolete autosomal dominant intellectual developmental disorder 76
Parent terms: is a autosomal dominant intellectual developmental disorder
